Vasogenic Cerebral Edema
Homo sapiens, DisGeNET, all sources

UMLS: C0472387
Class: Pathologic Function

Score 0.3 or more (8):
- MMP9 (matrix metallopeptidase 9)
- MYLK (myosin light chain kinase)
- NOS2 (nitric oxide synthase 2)
- PLAU (plasminogen activator, urokinase)
- S100B (S100 calcium binding protein B)
- TNF (tumor necrosis factor)
- NTN1 (netrin 1)
- MYL9 (myosin light chain 9)
